Organism: Homo sapiens
Source: Human Reference Atlas ASCT+B tables
Organ: allen brain
References: Siletti, Kimberly et al. 2022. "Transcriptomic diversity of cell types across the adult human brain." bioRxiv. https://doi.org/10.1101/2022.10.12.511898; https://doi.org/10.1101/2022.10.12.511898

Gene markers (3):
- SST (somatostatin)
- TCF7L2 (transcription factor 7 like 2)
- RSPO3 (R-spondin 3)

Cell type: Splat_382, allen brain
Located in: brain
